Organism: Mus musculus
Source: MSigDB 2026.2.Mm, Mammalian Phenotype Ontology

Members (52):
Vax1, Wdr11, Apaf1, Pdgfc, Cdon, Nrp2, Trp73, Fancl, Rdh10, Six1, Tgfb3, Prtg, Kirrel3, Lrp2, Pak1ip1, Arl6, Chuk, Dlx5, Trpc2, Csgalnact1, B9d2, Hesx1, Eya1, Tcf7l2, Gpc6,
Tcof1, Vmn2r1, Disp1, Psph, Col2a1, Gsc, Ift27, Gas1, Vmn2r117, Trps1, Rpgrip1l, Tmem107, Gng8, Vmn2r116, Fezf2, Zeb1, Sh3pxd2a, Hhat, Gli3, Morc2a, Etv5, Bmp7, Vmn2r81, Fgfr2, Ehbp1l1,
Otx2, Brd2

Set: MP_ABNORMAL_NASAL_SEPTUM_MORPHOLOGY
any structural anomaly of the dividing wall that runs down the midline of the nose separating the two nasal cavities, each of which ends in a nostril; it is formed by the septal nasal cartilage, parts of skull bones (ethmoid bone; vomer), and membranous parts
Exact source: MP:0002239
